# protein targeting to peroxisome

Organism: Sus scrofa
Source: Gene Ontology annotations
Aspect: biological process
Evidence codes: IBA biological aspect of ancestor; IEA electronic annotation

The process of directing proteins towards the peroxisome, usually using signals contained within the protein.

Genes annotated directly (2):
- LONP2 (lon peptidase 2, peroxisomal): involved in, IBA; IEA
- ZFAND6 (zinc finger AN1-type containing 6): involved in, IBA

Genes annotated directly: involved in, IEA (4):
PEX1 PEX16 PEX19 PEX6

Identifier: GO:0006625
Synonyms: protein-peroxisome targeting
Parent terms: is a protein targeting; is a establishment of protein localization to peroxisome
